El Hayek-Chahrour neurodevelopmental syndrome
Rattus norvegicus, Rat Genome Database disease ontology annotations

This is a disease characterized by absent speech, impaired intellectual development, and autism.

Identifier: DOID:9006059
Synonyms: El Hayek-Chahrour neurodevelopmental disorder; KDM5A-related condition; NEDEHC; neurodevelopmental disorder with absent speech, impaired intellectual development, and autism
Parent terms: is a Neurodevelopmental Disorders
Evidence codes: ISO sequence orthology

Genes annotated directly (1):
- Kdm5a (lysine demethylase 5A): ISO from OMIM; ISO from ClinVar PMID:16199547
